microRNA set: GO0008009 chemokine activity
Species: Homo sapiens
Database: miEAA, miRWalk GO mature

microRNAs (30):
- hsa-miR-1-3p
- hsa-miR-10a-5p
- hsa-miR-124-3p
- hsa-miR-125a-5p
- hsa-miR-126-3p
- hsa-miR-126-5p
- hsa-miR-128-3p
- hsa-miR-146a-5p
- hsa-miR-148b-3p
- hsa-miR-155-5p
- hsa-miR-17-5p
- hsa-miR-192-5p
- hsa-miR-193b-3p
- hsa-miR-195-5p
- hsa-miR-204-5p
- hsa-miR-20a-5p
- hsa-miR-21-5p
- hsa-miR-215-5p
- hsa-miR-23a-3p
- hsa-miR-24-3p
- hsa-miR-25-3p
- hsa-miR-26b-5p
- hsa-miR-31-5p
- hsa-miR-335-5p
- hsa-miR-34a-5p
- hsa-miR-7-5p
- hsa-miR-744-5p
- hsa-miR-9-5p
- hsa-miR-92a-3p
- hsa-miR-98-5p
